GO term: acrosomal vesicle exocytosis
Species: Macaca mulatta
Database: Gene Ontology annotations
Description: The calcium ion regulated exocytosis which results in fusion of the acrosomal vesicle with the plasma membrane of the sperm as part of the acrosome reaction.
Identifier: GO:0060478
Synonyms: acrosome exocytosis
Parent terms: is a calcium-ion regulated exocytosis; part of acrosome reaction
Aspect: biological process
Evidence codes: IBA biological aspect of ancestor; IEA electronic annotation

Genes annotated directly (5):
- EQTN (equatorin): involved in, IBA; IEA
- RAB3A (RAB3A, member RAS oncogene family): involved in, IBA; IEA
- RIMS1 (regulating synaptic membrane exocytosis 1): involved in, IEA
- SYT6 (synaptotagmin 6): involved in, IEA
- ZP4 (zona pellucida glycoprotein 4): involved in, IEA
